Organism: Homo sapiens
Source: Rat Genome Database disease ontology annotations
Evidence codes: IAGP association of genotype and phenotype; ISS sequence or structural similarity

Genes annotated directly (5):
- CCDC34 (coiled-coil domain containing 34): ISS from MouseDO
- DNAH6 (dynein axonemal heavy chain 6): IAGP from ClinVar PMID:25741868
- DYNLT2B (dynein light chain Tctex-type 2B): ISS from MouseDO
- NLRP14 (NLR family pyrin domain containing 14): IAGP from ClinVar PMID:16931801
- REDIC1 (regulator of DNA class I crossover intermediates 1): IAGP from ClinVar

Further genes annotated to more specific terms (194):
ACR, ACTL7A, ACTL9, AK7, AK9, AKAP3, ANK2, AR, ARMC12, ARMC2, ASZ1, ATG4D, ATRX, AURKC, AXDND1, BNC1, BPY2, BRCA2, BRDT, C14orf39, CATIP, CATSPER1, CATSPER2, CATSPERT, CCDC146,
CCDC159, CCDC188, CCDC62, CCIN, CDY1, CDY2A, CEP112, CEP19, CFAP206, CFAP251, CFAP43, CFAP44, CFAP47, CFAP54, CFAP57, CFAP58, CFAP61, CFAP65, CFAP69, CFAP70, CFAP91, CFTR, CHD7, CNTROB, CT55,
CYLC1, DAZ1, DAZ2, DAZ3, DCAF12L1, DDX3Y, DHX37, DMC1, DMRT1, DNAH1, DNAH10, DNAH12, DNAH17, DNAH2, DNAH3, DNAH7, DNAH8, DNALI1, DNHD1, DPY19L2, DRC1, DYRK1A, DZIP1, ESX1, FANCM,
FBN1, FBXO43, FGF8, FKBP6, FOXP3, FSIP2, GATA4, GCNA, GGN, GLUD2, HFM1, HSFY1, HSP90B1, HUWE1, IFT74, IQCN, KASH5, KCNQ1, KCNU1, KDM5D, KLB, KLHL10, KMT2D, LEO1, LMNA,
LRRC23, LZTR1, M1AP, MAP2K1, MCMDC2, MEI1, MEIOB, MOV10L1, MRAS, MSH4, MSH5, MSH6, MYBPC3, NANOS1, NF1, NR5A1, NSMF, NUP210L, OTX2, PDHA2, PLCZ1, PMFBP1, PNLDC1, PPP2R3C, PROK2,
PROKR2, PRY, PRY2, PTPN11, QRICH2, RAD21L1, RAD51AP2, RBBP7, RBM5, RBMY1A1, REC8, RNF212, ROS1, RPL10L, RPS4Y2, SCARF2, SEPTIN12, SEPTIN4, SHOC1, SLC26A8, SOHLH1, SOS1, SPACA1, SPAG17, SPATA16,
SPATA22, SPEF2, SPINK2, SPO11, SPOCD1, SRSF6, SSX1, STAG3, STK33, STK36, STRC, SUN5, SYCE1, SYCP2, SYCP3, TAF4B, TCF12, TDRD12, TDRD9, TEKT3, TERB1, TERB2, TEX11, TEX14, TEX15,
TGIF2LY, TNNI3, TOP6BL, TP63, TRIM71, TSGA10, TTC21A, TTC29, TUBB3, USP26, USP9Y, VCY, WDR19, WT1, XKRY, XRCC2, ZMYND15, ZPBP, ZSWIM7

Disease: spermatogenic failure
A male infertility characterized by disruption of the process of sperm development from diploid cells into mature haploid spermatozoa.
Identifier: DOID:0111910
Synonyms: SPGF
Parent terms: is a male infertility
Child terms with annotated genes: X-linked spermatogenic failure 9 (1); spermatogenic failure 2 (1); spermatogenic failure 18 (3); spermatogenic failure 20 (1); spermatogenic failure 3 (35); spermatogenic failure 8 (1); spermatogenic failure 19 (1); spermatogenic failure 12 (1); spermatogenic failure 15 (1); spermatogenic failure 7 (3); spermatogenic failure 17 (1); spermatogenic failure 4 (3); spermatogenic failure 22 (1); spermatogenic failure 10 (1); spermatogenic failure 14 (1); spermatogenic failure 11 (1); spermatogenic failure 23 (1); spermatogenic failure 13 (1); spermatogenic failure 5 (9); X-linked spermatogenic failure 2 (1); Y-linked spermatogenic failure 2 (17); spermatogenic failure 1 (3); spermatogenic failure 68 (1); spermatogenic failure 69 (1); spermatogenic failure 70 (1); spermatogenic failure 71 (1); spermatogenic failure 72 (1); spermatogenic failure 73 (1); spermatogenic failure 74 (1); spermatogenic failure 75 (1); spermatogenic failure 76 (1); spermatogenic failure 77 (1); spermatogenic failure 78 (1); spermatogenic failure 79 (1); spermatogenic failure 80 (1); spermatogenic failure 81 (1); spermatogenic failure 82 (1); spermatogenic failure 83 (1); spermatogenic failure 84 (1); spermatogenic failure 86 (1); spermatogenic failure 87 (1); spermatogenic failure 88 (3); spermatogenic failure 89 (1); spermatogenic failure 90 (1); spermatogenic failure 91 (1); spermatogenic failure 92 (1); spermatogenic failure 93 (1); spermatogenic failure 94 (1); spermatogenic failure 95 (1); X-linked spermatogenic failure 4 (1); X-linked spermatogenic failure 5 (1); X-linked spermatogenic failure 6 (1); X-linked spermatogenic failure 7 (1); X-linked spermatogenic failure 8 (1); spermatogenic failure 96 (1); spermatogenic failure 97 (1); spermatogenic failure 98 (1); spermatogenic failure 99 (1); spermatogenic failure 100 (1); spermatogenic failure 101 (1)
